GO term: double-stranded DNA 3'-5' DNA exonuclease activity
Species: Canis lupus familiaris
Database: Gene Ontology annotations
Description: Catalysis of the sequential cleavage of mononucleotides from a free 3' terminus of a double-stranded DNA molecule.
Identifier: GO:0008311
Synonyms: double-stranded DNA 3'-5' exodeoxyribonuclease activity
Parent terms: is a 3'-5'-DNA exonuclease activity; is a double-stranded DNA exodeoxyribonuclease activity
Aspect: molecular function
Evidence codes: IBA biological aspect of ancestor; IEA electronic annotation

Genes annotated directly (5):
- A0A8I3MZF9: enables, IEA
- APEX1 (apurinic/apyrimidinic endodeoxyribonuclease 1): enables, IEA; IBA
- APEX2 (apurinic/apyrimidinic endodeoxyribonuclease 2): enables, IEA; IBA
- RAD9A (RAD9 checkpoint clamp component A): enables, IEA
- TREX1 (three prime repair exonuclease 1): enables, IEA
